InterPro Predicted Protein Domain Annotations
Organism: Homo sapiens
Source: Harmonizome
Protein domains predicted for gene products based on sequence similarity to known domain signatures

## Neurotensin type 1 receptor
Genes: NTSR1

## Dual specificity protein phosphatase 12
Genes: DUSP12

## CAMPATH-1 antigen (CD52)
Genes: CD52

## Carbohydrate kinase, thermoresistant glucokinase
Genes: IDNK

## Dihydroxyacetone kinase
Genes: TKFC

## HSPB1-associated protein 1
Genes: HSPBAP1

## Connector enhancer of kinase suppressor of ras 2
Genes: CNKSR2, CNKSR3

## Thymine-DNA glycosylase
Genes: TDG

## Pellino family
Genes: PELI1, PELI2, PELI3

## Stem cell factor
Genes: KITLG

## Transmembrane protein 186
Genes: TMEM186

## Succinate dehydrogenase, cytochrome b subunit, conserved site
Genes: SDHC

## B melanoma antigen
Genes: BAGE, BAGE3, BAGE4, BAGE5

## Histone chaperone domain CHZ
Genes: HIRIP3

## Leukocyte cell-derived chemotaxin 2
Genes: LECT2

## Tuberoinfundibular peptide of 39 residues
Genes: PTH2

## Glycosyl transferase, family 6
Genes: ABO, GBGT1, GLT6D1

## BRCA1-associated 2
Genes: BRAP

## Centrosomal protein of 95kDa
Genes: CEP95

## NAD(P) transhydrogenase, alpha subunit, C-terminal
Genes: NNT

## Magnesium transporter
Genes: MMGT1

## Chondroitin sulphate attachment
Genes: CSPG5

## Oligopeptide transporter
Genes: SLC15A1, SLC15A2

## CCAAT-binding factor
Genes: CEBPZ, NOC3L, NOC4L

## Bis(5'-nucleosyl)-tetraphosphatase
Genes: NUDT2

## Na/K/Cl co-transporter 1
Genes: SLC12A2

## Chloride channel ClC-7
Genes: CLCN7

## Alpha-L-fucosidase, metazoa-type
Genes: FUCA1, FUCA2

## SANT associated
Genes: MIS18BP1

## Negative elongation factor A
Genes: NELFA

